# fatty acid oxidation

Organism: Rattus norvegicus
Source: Gene Ontology annotations
Aspect: biological process
Evidence codes: IBA biological aspect of ancestor; IDA direct assay; IEA electronic annotation; IEP expression pattern; IMP mutant phenotype; ISO sequence orthology; ISS sequence or structural similarity; NAS non-traceable author statement

The removal of one or more electrons from a fatty acid, with or without the concomitant removal of a proton or protons, by reaction with an electron-accepting substance, by addition of oxygen or by removal of hydrogen.

Genes annotated directly (21):
- Cd36l1 (CD36 molecule like 1): involved in, IMP PMID:15161924; IMP PMID:15331529
- Ppard (peroxisome proliferator-activated receptor delta): involved in, IDA PMID:12600885
- Cyp4b1 (cytochrome P450, family 4, subfamily b, polypeptide 1): involved in, ISS; IEA; ISO
- Adipoq (adiponectin, C1Q and collagen domain containing): acts upstream of or within, ISO | involved in, NAS PMID:12644592
- Adipor1 (adiponectin receptor 1): involved in, IEA; ISO
- Alox15 (arachidonate 15-lipoxygenase): involved in, ISS; ISO
- Cygb (cytoglobin): involved in, IDA PMID:11320098
- Hao2 (hydroxyacid oxidase 2): involved in, ISO
- Pparg (peroxisome proliferator-activated receptor gamma): involved in, IMP PMID:17003342
- Alox12 (arachidonate 12-lipoxygenase, 12S type): involved in, ISS; IEA; ISO
- C1qtnf9 (C1q and TNF related 9): acts upstream of or within, IDA PMID:23842676; ISO | involved in, IBA
- Acacb (acetyl-CoA carboxylase beta): involved in, IMP PMID:31709908
- Por (cytochrome p450 oxidoreductase): involved in, IDA PMID:17400174
- Gcdh (glutaryl-CoA dehydrogenase): involved in, IDA PMID:2899130
- LOC134486712 (platelet glycoprotein 4-like): involved in, IMP PMID:15161924; IMP PMID:15331529
- Mlycd (malonyl-CoA decarboxylase): involved in, IDA PMID:17316539
- Ppargc1a (PPARG coactivator 1 alpha): involved in, IEP PMID:17869249
- Podn (podocan): involved in, IEA
- Acox1 (acyl-CoA oxidase 1): involved in, ISS; IEA; ISO
- Cd36 (CD36 molecule): involved in, IMP PMID:15161924; IMP PMID:15331529
- Scp2 (sterol carrier protein 2): acts upstream of or within, ISO | involved in, IEA

Genes annotated directly: acts upstream of or within, ISO (5):
Fabp1, Abcc9, Cp, Prkaa1, Mapk14

Further genes annotated to more specific terms (62):
- Abcd1 (ATP binding cassette subfamily D member 1)
- Abcd2 (ATP binding cassette subfamily D member 2)
- Abcd3 (ATP binding cassette subfamily D member 3)
- Acaa1a (acetyl-CoA acyltransferase 1A)
- Acaa1b (acetyl-Coenzyme A acyltransferase 1B)
- Acaa2 (acetyl-CoA acyltransferase 2)
- Acad11 (acyl-CoA dehydrogenase family, member 11)
- Acad8 (acyl-CoA dehydrogenase family, member 8)
- Acadl (acyl-CoA dehydrogenase, long chain)
- Acadm (acyl-CoA dehydrogenase medium chain)
- Acads (acyl-CoA dehydrogenase short chain)
- Acadsb (acyl-CoA dehydrogenase, short/branched chain)
- Acadvl (acyl-CoA dehydrogenase, very long chain)
- Acat1 (acetyl-CoA acetyltransferase 1)
- Acox2 (acyl-CoA oxidase 2)
- Acox3 (acyl-CoA oxidase 3, pristanoyl)
- Acoxl (acyl-CoA oxidase-like)
- Adh4 (alcohol dehydrogenase 4 (class II), pi polypeptide)
- Adh5 (alcohol dehydrogenase 5 (class III), chi polypeptide)
- Adh7 (alcohol dehydrogenase 7 (class IV), mu or sigma polypeptide)
- Aldh1l2 (aldehyde dehydrogenase 1 family, member L2)
- Auh (AU RNA binding methylglutaconyl-CoA hydratase)
- Bdh2 (3-hydroxybutyrate dehydrogenase 2)
- Cpt1a (carnitine palmitoyltransferase 1A)
- Cpt1b (carnitine palmitoyltransferase 1B)
- Cpt2 (carnitine palmitoyltransferase 2)
- Crat (carnitine O-acetyltransferase)
- Crot (carnitine O-octanoyltransferase)
- Cyp4f18 (cytochrome P450, family 4, subfamily f, polypeptide 18)
- Cyp4v3 (cytochrome P450, family 4, subfamily v, polypeptide 3)
- Decr1 (2,4-dienoyl-CoA reductase 1)
- Ech1 (enoyl-CoA hydratase 1)
- Echdc1 (ethylmalonyl-CoA decarboxylase 1)
- Echdc2 (enoyl CoA hydratase domain containing 2)
- Echs1 (enoyl-CoA hydratase, short chain 1)
- Eci1 (enoyl-CoA delta isomerase 1)
- Eci2 (enoyl-CoA delta isomerase 2)
- Ehhadh (enoyl-CoA hydratase and 3-hydroxyacyl CoA dehydrogenase)
- Etfa (electron transfer flavoprotein subunit alpha)
- Etfb (electron transfer flavoprotein subunit beta)
- Etfdh (electron transfer flavoprotein dehydrogenase)
- Fabp3 (fatty acid binding protein 3)
- Hacl1 (2-hydroxyacyl-CoA lyase 1)
- Hacl2 (2-hydroxyacyl-CoA lyase 2)
- Hadh (hydroxyacyl-CoA dehydrogenase)
- Hadha (hydroxyacyl-CoA dehydrogenase trifunctional multienzyme complex subunit alpha)
- Hadhb (hydroxyacyl-CoA dehydrogenase trifunctional multienzyme complex subunit beta)
- Hao1 (hydroxyacid oxidase 1)
- Hsd17b10 (hydroxysteroid (17-beta) dehydrogenase 10)
- Hsd17b4 (hydroxysteroid (17-beta) dehydrogenase 4)
- Ivd (isovaleryl-CoA dehydrogenase)
- Lep (leptin)
- Mtln (mitoregulin)
- Pex13 (peroxisomal biogenesis factor 13)
- Pex2 (peroxisomal biogenesis factor 2)
- Pex5 (peroxisomal biogenesis factor 5)
- Pex7 (peroxisomal biogenesis factor 7)
- Phyh (phytanoyl-CoA 2-hydroxylase)
- Ppara (peroxisome proliferator activated receptor alpha)
- Sesn2 (sestrin 2)
- Slc25a17 (solute carrier family 25 member 17)
- Slc27a2 (solute carrier family 27 member 2)

Identifier: GO:0019395
Parent terms: is a fatty acid metabolic process; is a lipid oxidation
Child terms with annotated genes: fatty acid alpha-oxidation (6); fatty acid beta-oxidation (58); fatty acid omega-oxidation (5)
